# NR5A2 (nuclear receptor subfamily 5 group A member 2) (part 3 of 3)

Organism: Homo sapiens
Source: GTRD 20.06
Method: at least one ChIP-seq meta-cluster of the factor in the promoter, -1000 to +100 bp from the transcription start site

Bound genes, continued:
NIF3L1, NIFK, NIN, NINJ2-AS1, NINL, NIPAL2, NISCH, NKAPD1, NKAPP1, NLN, NLRC5, NLRP14, NMD3, NME1, NME1-NME2, NME2, NME6, NME7, NMRAL1, NMRK2, NMT1, NNT, NOC2L, NOC3L, NOL11,
NOL12, NOL4L, NOL7, NOL8, NOP10, NOP14, NOP16, NOP56, NORAD, NOS1AP, NOSIP, NOX5, NOXA1, NPAS3, NPC1, NPEPPS, NPHS1, NPL, NPLOC4, NPM1, NPNT, NPR3, NPRL2, NPY1R, NQO1,
NQO1-DT, NR0B2, NR1D1, NR1H2, NR1H4, NR2C2, NR2F2, NR4A1, NR5A2, NR6A1, NRDE2, NRG3, NRG4, NRL, NRP1, NRSN2, NRXN3, NSA2, NSD2, NSL1, NSMCE4A, NSUN2, NSUN5, NSUN7, NT5C,
NT5C2, NTAN1P3, NTHL1, NTMT1, NTNG2, NTRK2, NUAK2, NUB1, NUBP1, NUBPL, NUCKS1, NUDC, NUDCD1, NUDT16-DT, NUDT3, NUDT5, NUDT7, NUF2, NUFIP2, NUMA1, NUMBL, NUP107, NUP155, NUP214, NUP42,
NUP43, NUP62, NUP85, NUP98, NUPR1, NUTM1, NVL, OARD1, OAS3, OAZ2, OAZ3, OBSL1, OCIAD1, ODAD3, ODAM, ODC1, ODR4, OGFOD2, OGG1, OLA1, OLFM1, OLFML3, ONECUT1, OPA1, OPRM1,
OPTN, OR13Z1P, OR13Z3P, OR2I1, OR2J2, OR2Y1, OR51C4P, ORC5, ORMDL2, OS9, OSBP2, OSBPL10, OSBPL1A, OSBPL6, OSCP1, OSGEP, OSGIN1, OSGIN2, OSMR, OTUB2, OTUD4, OTUD6B, OTUD6B-AS1, OTUD7B, OVOL1,
OVOL2, OXCT1, OXLD1, OXNAD1, OXR1, OXSM, P2RX1, P2RX4, P2RY1, P2RY6, P4HA2, PA2G4, PABIR2, PABPC1, PABPC4L, PACS1, PAFAH1B2P2, PAK1, PAK1IP1, PALM, PALMD, PAM, PAM16, PAN2, PANK1,
PAPOLA, PAQR3, PAQR4, PAQR7, PARD3, PARD3B, PARN, PARP10, PARP14, PARP16, PARP2, PARP3, PARP6, PARPBP, PAX5, PBX1, PC, PCBP1-AS1, PCBP2, PCBP3, PCBP4, PCDH20, PCDH8, PCDH9-AS2, PCDHAC1,
PCDHB1-AS1, PCDHB2, PCDHGC3, PCDHGC4, PCIF1, PCK1, PCLAF, PCM1, PCNX1, PCNX4, PCSK1N, PCSK6, PCYT1A, PDAP1, PDCD10, PDCD2L, PDCD4, PDCD6IPP2, PDCL3, PDE3B, PDE8A, PDHB, PDHX, PDIA4, PDIA5,
PDK1, PDK3, PDK4, PDP2, PDS5A, PDSS1, PDXDC1, PDXP, PDXP-DT, PDYN-AS1, PDZD8, PDZK1, PEAK1, PEDS1, PEDS1-UBE2V1, PELATON, PER1, PER3, PET100, PET117, PEX1, PEX13, PEX26, PEX5, PFDN4,
PFDN5, PFKFB3, PFKFB4, PFKL, PFKM, PFKP, PFN2, PGAM1, PGAP1, PGAP2, PGC, PGCKA1, PGK1, PGLYRP2, PGP, PGRMC2, PHACTR2, PHACTR3, PHACTR4, PHAF1, PHC1, PHC2, PHF10, PHF12, PHF14,
PHF19, PHF2, PHF23, PHKG1, PHLDA1, PHLDA1-AS1, PHLDB1, PHLPP1, PHLPP2, PHOSPHO1, PHTF1, PHYH, PHYHIPL, PHYKPL, PI16, PI4K2B, PI4KA, PI4KB, PIAS1, PIAS3, PICALM, PIERCE1, PIERCE2, PIEZO2, PIGC,
PIGH, PIGL, PIGQ, PIGS, PIGW, PIGY, PIH1D2, PIK3C2G, PIK3C3, PIK3CD, PIK3CD-AS2, PIK3IP1, PIK3R3, PIMREG, PIP4K2A, PIP4P1, PIP5K1A, PIP5KL1, PIPOX, PISD, PITPNM1, PITPNM2, PITPNM2-AS1, PITX1-AS1, PKD2L2,
PKM, PKMYT1, PKNOX1, PKP4, PLA2G12A, PLA2G1B, PLA2G4B, PLA2R1, PLAAT4, PLAUR, PLCB2, PLCE1, PLCG1, PLCH1, PLCXD2, PLD1, PLD2, PLD5, PLEC, PLEK2, PLEKHB2, PLEKHB2P1, PLEKHF2, PLEKHG3, PLEKHG6,
PLEKHG7, PLEKHJ1, PLEKHM3, PLIN5, PLK4, PLSCR1, PLXDC1, PLXNB2, PLXNC1, PM20D1, PMAIP1, PMEL, PML, PMS2, PMS2CL, PMS2P3, PNKD, PNKP, PNLIPRP1, PNN, PNPLA1, PNPLA7, PNPLA8, PNPO, PNPT1,
PNRC2, POC1B-GALNT4, POC5, PODXL2, POFUT1, POGLUT3, POGZ, POLA2, POLD4, POLE, POLE2, POLE3, POLE4, POLG, POLG-DT, POLG2, POLK, POLR1A, POLR1B, POLR1HASP, POLR2D, POLR2E, POLR2H, POLR3C, POLR3GL,
POLR3K, POM121, POM121C, POMGNT1, POMT2, POU2F3, PPA1, PPARA, PPARD, PPARG, PPCDC, PPFIA2, PPFIA2-AS1, PPFIA3, PPFIA4, PPHLN1, PPIAP28, PPIAP51, PPID, PPIG, PPIH, PPIL3, PPIP5K2, PPM1A, PPM1D,
PPM1G, PPM1H, PPM1K, PPM1K-DT, PPM1L, PPM1M, PPM1N, PPME1, PPP1R12A, PPP1R12B, PPP1R13L, PPP1R16A, PPP1R21, PPP1R26, PPP1R36, PPP1R37, PPP1R3C, PPP1R9A, PPP2R1A, PPP2R2A, PPP2R3C, PPP3CA, PPP3CA-DT, PPP3CB, PPP3CB-AS1,
PPP3CC, PPP4R1, PPP4R4, PPP6R1, PPP6R3, PPT1, PPTC7, PRADC1, PRCC, PRCD, PRDM15, PRDX2, PRELID2, PRELID3A, PRELID3B, PREX1, PRICKLE1, PRIM1, PRIM2, PRKACA, PRKACB, PRKAR1A, PRKAR2B, PRKCD, PRKCE,
PRKCH, PRKCSH, PRKCZ, PRKCZ-DT, PRKD2, PRKRIP1, PRMT2, PRMT7, PROB1, PROCA1, PROM2, PRORP, PROSER1, PROSER2, PROSER2-AS1, PROSER3, PRP4K, PRPF19, PRPF3, PRPF38B, PRPF4, PRPF40B, PRPSAP1, PRPSAP2, PRR11,
PRR14, PRR15, PRR15L, PRR18, PRR25, PRR27, PRR3, PRRC1, PRRC2A, PRRG2, PRSS22, PRSS27, PRSS36, PRSS37, PRUNE1, PRXL2C, PSCA, PSD, PSMA1, PSMA3-AS1, PSMA5, PSMA6P3, PSMB10, PSMB5, PSMB6,
PSMB7, PSMB9, PSMC2, PSMC4, PSMC5, PSMD12, PSMD4, PSMD6, PSMD7, PSMD7-DT, PSME1, PSME3, PSMG2, PSPC1, PSTK, PSTPIP1, PTCD1, PTCD3, PTDSS1, PTDSS2, PTEN, PTGER4, PTGR2, PTK2, PTK6,
PTK7, PTP4A2, PTPA, PTPMT1, PTPN11, PTPN13, PTPN2, PTPN21, PTPN3, PTPN6, PTPN7, PTPRC, PTPRG, PTPRH, PTPRK, PTPRM, PTPRR, PTPRS, PTRH1, PTRH2, PTTG1IP, PUM2, PUS10, PUSL1, PVT1,
PWP1, PWWP2B, PXMP2, PXN, PXYLP1, PYCR2, PYCR3, PYM1, PYROXD2, QRSL1, QTGAL, QTRT2, R3HDM1, RAB10, RAB13, RAB15, RAB21, RAB22A, RAB25, RAB26, RAB28, RAB29, RAB31, RAB33B, RAB35-AS1,
RAB37, RAB3C, RAB3GAP2, RAB3IP, RAB40C, RAB4A, RAB4A-AS1, RAB5B, RAB6C-AS1, RAB7A, RABEPK, RABGGTA, RACGAP1, RACK1, RACK1P1, RAD17, RAD18, RAD21, RAD21L1, RAD50, RAD51AP1, RAD51C, RAD54B, RAD9A, RAD9B,
RAI2, RALGAPA1, RALGAPB, RALGDS, RALY, RAMAC, RAMP2, RANBP17, RANBP2, RANBP3, RANBP3-DT, RANBP9, RAPGEF3, RAPGEFL1, RARA, RARG, RASAL1, RASEF, RASGRF1, RASGRP1, RASL10B, RASL11B, RASSF3, RAX, RBAK,
RBAK-RBAKDN, RBBP4, RBBP5, RBBP8, RBBP8NL, RBCK1, RBFA, RBL2, RBM12, RBM12B, RBM12B-DT, RBM14, RBM14-RBM4, RBM18, RBM25, RBM26, RBM28, RBM34, RBM39, RBM4, RBM45, RBM47, RBM4B, RBM6, RBMS1,
RBPJ, RBSN, RC3H1, RC3H1-DT, RC3H2, RCAN1, RCC1, RCCD1, RCE1, RCN1, RDH11, RDM1, RDM1P5, RECQL4, RECQL5, RELA, RESF1, RETSAT, REV3L, REXO1, REXO4, REXO5, RFC1, RFC3, RFC5,
RFESD, RFT1, RFTN1, RFWD3, RFX2, RFXAP, RGL2, RGMB, RGMB-AS1, RGS14, RGS16, RGS2, RGS22, RGS3, RGS5, RGS6, RGS9, RHBDD1, RHBDD3, RHBDF2, RHCG, RHOBTB3, RHOC, RHOF, RHOG,
RHOH, RHOQ, RIBC1, RIBC2, RIC3, RICTOR, RIF1, RILP, RIMS1, RIOK2, RIPPLY2, RMC1, RMDN1, RMI2, RMP24, RMP64, RMRP, RN7SKP114, RN7SKP155, RN7SKP193, RN7SKP38, RN7SKP62, RN7SL147P, RN7SL193P, RN7SL211P,
RN7SL33P, RN7SL346P, RN7SL35P, RN7SL392P, RN7SL448P, RN7SL45P, RN7SL575P, RN7SL621P, RN7SL647P, RN7SL68P, RN7SL812P, RN7SL826P, RN7SL864P, RN7SL868P, RNA5SP146, RNA5SP200, RNA5SP204, RNA5SP322, RNA5SP364, RNA5SP429, RNA5SP432, RNA5SP481, RNA5SP490, RNA5SP89, RNASEH2A,
RNASEH2C, RND3, RNF10, RNF113A, RNF114, RNF121, RNF123, RNF13, RNF130, RNF144B, RNF146, RNF149, RNF169, RNF181, RNF183, RNF185, RNF19A, RNF2, RNF213-AS1, RNF222, RNF224, RNF225, RNF227, RNF25, RNF31,
RNF32, RNF32-DT, RNF4, RNF40, RNF43, RNF5, RNF6, RNF7, RNFT1, RNFT1-DT, RNFT2, RNPEP, RNU1-133P, RNU1-23P, RNU11, RNU2-20P, RNU4-2, RNU4-49P, RNU4-51P, RNU4-56P, RNU4-91P, RNU4ATAC16P, RNU6-1013P, RNU6-1069P, RNU6-107P,
RNU6-1197P, RNU6-1257P, RNU6-1274P, RNU6-1277P, RNU6-1297P, RNU6-129P, RNU6-157P, RNU6-170P, RNU6-180P, RNU6-190P, RNU6-197P, RNU6-223P, RNU6-254P, RNU6-273P, RNU6-334P, RNU6-393P, RNU6-406P, RNU6-42P, RNU6-430P, RNU6-450P, RNU6-460P, RNU6-474P, RNU6-563P, RNU6-651P, RNU6-681P,
RNU6-7, RNU6-710P, RNU6-711P, RNU6-750P, RNU6-774P, RNU6-789P, RNU6-792P, RNU6-8, RNU6-813P, RNU6-815P, RNU6-89P, RNU6-9, RNU6-910P, RNU6-919P, RNU6-925P, RNU6-933P, RNU6-951P, RNU6-993P, RNU6ATAC, RNU7-111P, RNU7-125P, RNU7-134P, RNU7-181P, RNU7-195P, RNU7-27P,
RNU7-57P, RNU7-65P, RNY1, RNY1P16, RNY3P13, ROM1, ROPN1L, RORC, RPA1, RPA2, RPA3, RPAP3, RPF1, RPF2, RPH3AL, RPL10, RPL10P12, RPL12, RPL13, RPL13A, RPL17, RPL17-C18orf32, RPL18, RPL18AP12, RPL19P4,
RPL21P133, RPL22L1, RPL23AP36, RPL23AP51, RPL26P8, RPL27, RPL29P35, RPL31, RPL31P10, RPL32P30, RPL34, RPL34-DT, RPL34P5, RPL36AL, RPL36AP21, RPL36AP48, RPL3P4, RPL4, RPL41, RPL4P4, RPL5P11, RPL5P7, RPL6P25, RPL7AP26, RPL7AP32,
RPL7AP56, RPL7L1, RPL7P30, RPL9, RPLP1, RPLP2P4, RPP25, RPP30, RPP40, RPRD1B, RPRD2, RPS10P24, RPS11, RPS12, RPS14, RPS15AP18, RPS2, RPS23, RPS26, RPS27A, RPS27L, RPS2P14, RPS2P3, RPS2P30, RPS2P37,
RPS3AP46, RPS3AP7, RPS5P5, RPS6KA1, RPS6KB1, RPS6KB2, RPS6KL1, RPSAP13, RPSAP52, RPTOR, RPUSD4, RRBP1, RRM1, RRM2B, RRP15, RRP1B, RRP8, RRP9, RSAD1, RSAD2, RSBN1L, RSL1D1, RSPH3, RSRC1, RSRC2,
RTBDN, RTEL1, RTF1, RTKN, RTL10, RTN1, RTN4IP1, RTN4IP1P1, RUBCN, RUFY1, RUFY2, RUNDC3B, RUSF1, RWDD1, RXFP4, RXRB, RXYLT1, RYR3, S100A1, S100A10, S100A11, S100A12, S100A13, S100A14, S100A8,
S1PR5, SACK1A, SAE1, SAGE1, SALL4, SAMD10, SAMD12, SAMD13, SAMD14, SAMD15, SAMD7, SAMHD1, SANBR, SAP30BP, SAR1A, SAR1B, SARNP, SARS1, SARS2, SART1, SART3, SASH1, SATB1, SATB2, SAV1,
SAXO4, SAXO5, SAXO6, SAYSD1, SBF2-AS1, SBNO2, SCAANT1, SCAF1, SCAF11, SCAMP1, SCAMP1-AS1, SCAMP3, SCAMP5, SCAP, SCAPER, SCARNA14, SCARNA2, SCFD2, SCG3, SCIN, SCLT1, SCMH1, SCMH1-DT, SCN1A, SCN4A,
SCN4B, SCN8A, SCNN1A, SCRIB, SCRN2, SCX, SCYL2, SCYL3, SDF4, SDHAF3, SDHC, SDHD, SDK2, SDSL, SEC1P, SEC22A, SEC22B, SEC22C, SEC23A-AS1, SEC23B, SEC23IP, SEC24B-AS1, SEC24C, SEC31A, SEC61G,
SEC62, SEH1L, SEL1L3, SELENBP1, SELENOF, SELENOH, SELENOOLP, SELL, SELP, SEM1, SEMA3C, SEMA3E, SEMA4A, SEMA6A, SEMA6C, SEMA7A, SENP1, SENP2, SENP8, SEPTIN1, SEPTIN4-AS1, SEPTIN7, SEPTIN7-DT, SEPTIN9, SERP1,
SERPINA13P, SERPINA2, SERPINB6, SERPINB8, SERPINE1, SERTAD1, SETD3, SETD5, SETDB1, SETX, SF3A2, SF3B3, SF3B4P1, SFN, SFPQ, SFSWAP, SFT2D2, SFXN4, SFXN5, SGCB, SGK3, SGMS1, SGMS2, SGO1, SGO2,
SGPL1, SGPP1, SGSM1, SGTA, SH2B1, SH2D2A, SH2D3C, SH2D4A, SH2D6, SH3BP2, SH3BP4, SH3PXD2B, SH3YL1, SHANK2, SHARPIN, SHB, SHC4, SHE, SHISAL2A, SHQ1, SHROOM1, SIAH2, SIGMAR1, SIPA1L1, SIRT4,
SIX1, SKA3, SKIC3, SKIL, SKP1, SKP1P5, SLAIN2, SLBP, SLC11A2, SLC12A3, SLC12A8, SLC12A9, SLC14A1, SLC16A1, SLC16A3, SLC16A5, SLC16A6, SLC16A7, SLC19A1, SLC1A2, SLC1A2-AS2, SLC1A3, SLC20A2, SLC22A11, SLC22A15,
SLC22A8, SLC23A1, SLC24A1, SLC24A4, SLC25A12, SLC25A15, SLC25A19, SLC25A21-AS1, SLC25A27, SLC25A28, SLC25A3, SLC25A33, SLC25A36, SLC25A39, SLC25A44, SLC25A45, SLC25A6, SLC26A11, SLC26A5, SLC26A9, SLC27A1, SLC28A2-AS1, SLC2A14, SLC2A2, SLC2A4,
SLC2A8, SLC2A9, SLC30A6, SLC30A6-DT, SLC31A1, SLC33A1, SLC33A2, SLC34A2, SLC34A3, SLC35D4, SLC35E1, SLC35F5, SLC36A1, SLC37A1, SLC37A3, SLC37A4, SLC38A1, SLC38A4-AS1, SLC38A6, SLC39A1, SLC39A11, SLC39A6, SLC39A7, SLC39A9, SLC3A1,
SLC3A2, SLC41A1, SLC41A2, SLC43A1, SLC43A2, SLC45A4, SLC48A1, SLC49A3, SLC49A4, SLC4A2, SLC4A4, SLC4A5, SLC4A8, SLC4A8-AS1, SLC52A2, SLC61A1, SLC6A12, SLC6A15, SLC6A4, SLC7A2, SLC7A5, SLC7A6OS, SLC7A7, SLC7A8, SLC8A2,
SLC9A2, SLC9A3-OT1, SLC9A6, SLC9A8, SLC9B2, SLCO2A1, SLCO3A1, SLEAR, SLFN13, SLIT3, SLITRK6, SLX4IP, SMAD1, SMAD3, SMAD4, SMAD7, SMARCA2, SMARCA5, SMARCAD1, SMARCAD1-DT, SMARCC2, SMARCD2, SMARCD3, SMC1A, SMC1B,
SMC2, SMC4, SMC5, SMC6, SMCHD1, SMCP, SMCR8, SMG1, SMG6, SMG7, SMG7-AS1, SMG8, SMIM12, SMIM18, SMIM22, SMIM30, SMIM7, SMNDC1, SMPD4, SMU1, SMURF2, SMYD4, SNAI1, SNAP25, SNAP29,
SNAP91, SNAPC5, SND1, SNF8, SNHG21, SNHG29, SNORA24B, SNORA26, SNORA70G, SNORA71D, SNORA74D, SNORA78, SNORD101, SNORD113-8, SNORD114-1, SNORD114-3, SNORD118, SNORD18B, SNORD2, SNORD24, SNORD31B, SNORD32A, SNORD33, SNORD36B, SNORD58A,
SNORD58B, SNORD59A, SNORD63B, SNORD87, SNORD95, SNRNP200, SNRNP25, SNRNP35, SNRNP48, SNRPA, SNRPD1, SNRPF-DT, SNUPN, SNX1, SNX15, SNX16, SNX19, SNX21, SNX22, SNX25, SNX27, SNX29P2, SNX33, SNX5, SNX6,
SOAT1, SOCS4, SOCS7, SOD2, SORBS2-AS1, SORL1, SORT1, SOS1, SOX6, SOX9-AS1, SP9, SPAG17, SPAG4, SPAG7, SPAG9, SPATA17, SPATA20, SPATA24, SPATA42, SPATC1L, SPATS2L, SPDL1, SPDYA, SPECC1L, SPEF2,
SPESP1, SPG11, SPHK1, SPHK2, SPICE1, SPINK13, SPIRE2, SPMIP6, SPNS1, SPNS2, SPOCK2, SPOP, SPPL2A, SPPL3, SPRING1, SPRR2E, SPRY1, SPRY4, SPRYD3, SPRYD4, SPSB3, SPTLC2, SPTY2D1, SQLE, SQSTM1,
SRCAP, SRD5A1, SREBF1, SREBF2, SRGAP3, SRI, SRP19, SRP68, SRPK2, SRPRB, SRRM2, SRSF1, SRSF10, SRSF9, SS18, SSBP1, SSH1, SSH3, SSPOP, SSR4P1, ST3GAL1, ST3GAL2, ST3GAL5, ST7-AS2, ST7L,
ST8SIA1, ST8SIA2, ST8SIA6, STAG1, STAG2, STAG3, STAM, STAM-DT, STAM2, STARD10, STARD13, STARD9, STAT1, STAT4-AS1, STAT6, STC1, STC2, STK10, STK24, STK25, STK32C, STK38L, STK39, STKLD1, STMND1,
STN1, STON1-GTF2A1L, STON2, STPG3-AS1, STRADB, STRBP, STRIP1, STRN3, STT3A, STT3A-AS1, STT3B, STX16, STX16-NPEPL1, STX17, STX18, STX18-AS1, STX1B, STX3, STX4, STX5, STX5-DT, STX6, STXBP1, STXBP2, STXBP3,
SUCLG1, SUDS3, SUFU, SUGCT, SUGT1P3, SULF2, SULT1C2, SULT1C3, SULT6B1, SUMF2, SUMO2P19, SUN3, SUPT4H1, SUPV3L1, SURF4, SVOPL, SYBU, SYCP2, SYCP3, SYF2, SYMPK, SYNCRIP, SYNE2, SYNGR2, SYNGR3,
SYNGR4, SYNJ2BP, SYNJ2BP-COX16, SYT1, SYT10, SYT12, SYT7, SYT8, SYTL2, SYVN1, SZRD1, TAC1, TACO1, TACR1, TAF13, TAF1C, TAF2, TAF3, TAFA2, TAFAZZIN, TAGAP-AS1, TAL2, TANC2, TAOK2, TAOK3,
TAP1, TAP2, TAPBP, TAPT1, TARBP2, TARS1, TARS2, TARS3, TASOR2, TATDN1, TATDN2, TATDN3, TAX1BP1, TBC1D1, TBC1D10A, TBC1D12, TBC1D13, TBC1D14, TBC1D15, TBC1D16, TBC1D17, TBC1D19, TBC1D2, TBC1D22A, TBC1D23,
TBC1D2B, TBC1D30, TBC1D3P1-DHX40P1, TBC1D4, TBC1D5, TBC1D8, TBC1D8-AS1, TBC1D8B, TBC1D9, TBCCD1, TBCD, TBKBP1, TBL1X, TBL1XR1, TBPL1, TBX10, TBX2, TCAF1, TCAIM, TCEA3, TCEAL4P1, TCEANC, TCL1A, TCP11L2, TCTN1,
TDP1, TDRD10, TDRD5, TDRD9, TDRKH, TDRKH-AS1, TEAD2, TEAD3, TECPR1, TECPR2, TEDC1, TEF, TEFM, TENM3, TENM4, TET2, TET3, TEX10, TEX14, TEX14BP, TEX2, TEX30, TFAP2A, TFAP2B, TFAP2C,
TFF1, TFF2, TFRC, TGFB3, TGIF1, TGILR, TH, TH2LCRR, THADA, THAP12, THAP5, THAP9, THAP9-AS1, THBS3-AS1, THEM4, THEM6, THG1L, THNSL1, THOC5, THSD4, THSD7A, THUMPD3, THUMPD3-AS1, TIA1, TIAL1,
TIAM1, TIGD1, TIGD4, TIGD7, TIMM13, TIMM21, TIMM23B, TIMM8B, TIMMDC1, TINAGL1, TINCR, TIPE3, TK1, TK2, TKFC, TLE4, TLE5, TLE6, TLK2, TLL1, TLL2, TLX3, TM2D3, TM4SF1, TM4SF1-AS1,
TM4SF4, TMA16, TMC1, TMC4, TMCC2, TMCC3, TMCO1, TMED1, TMED3, TMEM102, TMEM105, TMEM106B, TMEM106C, TMEM109-DT, TMEM116, TMEM119, TMEM120A, TMEM120B, TMEM125, TMEM127, TMEM132A, TMEM132D, TMEM138, TMEM143, TMEM144,
TMEM14B, TMEM14B-DT, TMEM14C, TMEM150A, TMEM161B, TMEM161B-DT, TMEM165, TMEM167A, TMEM167B, TMEM169, TMEM170A, TMEM177, TMEM179, TMEM18, TMEM183A, TMEM184A, TMEM184C, TMEM185B, TMEM186, TMEM209, TMEM210, TMEM219, TMEM223, TMEM231, TMEM234,
TMEM242, TMEM243, TMEM250, TMEM254, TMEM260, TMEM268, TMEM30A-DT, TMEM38A, TMEM38B, TMEM40, TMEM41A, TMEM43, TMEM44, TMEM63B, TMEM63C, TMEM67, TMEM79, TMEM80, TMEM86A, TMEM87B, TMEM9, TMEM94, TMEM97, TMIGD3, TMOD2,
TMPO, TMPPE, TMPRSS11E, TMPRSS11F, TMPRSS13, TMPRSS3, TMPRSS4, TMPRSS7, TMT1A, TMTC1, TMTC2, TMTC3, TMX2, TMX2-CTNND1, TMX3, TNFAIP2, TNFAIP8, TNFRSF10A, TNFRSF10A-DT, TNFRSF10B, TNFRSF11B, TNFSF10, TNFSF13, TNIP1, TNK2,
TNNC2, TNPO1, TNPO2, TNRC18, TNRC6C, TNS2, TNS3, TOGARAM1, TOMM34, TOMM40, TOMM5, TOP2A, TOP3A, TOPBP1, TOR1AIP1, TP53BP1, TPD52, TPD52L2, TPGS1, TPH2, TPM1, TPM3, TPR, TPRA1, TPRG1,
TPRN, TRA2B, TRAF3IP2-AS1, TRAF4, TRAF7, TRAFD1, TRAPPC11, TRAPPC13, TRAPPC14, TRAPPC2L, TRAPPC4, TRAPPC8, TRAPPC9, TRAV12-2, TRD-AS1, TRDMT1, TRG-AS1, TRGV7, TRIB1, TRIB3, TRIM14, TRIM27, TRIM29, TRIM3, TRIM36,
TRIM37, TRIM39, TRIM45, TRIM47, TRIM59, TRIM59-IFT80, TRIM62, TRIM67, TRIM69, TRIM8, TRIML2, TRIOBP, TRIP11, TRIP4, TRIQK, TRMO, TRMT10A, TRMT1L, TRMT44, TRMT5, TRMT6, TRPC4AP, TRPM7, TSC1, TSC2,
TSC22D1, TSC22D2, TSC22D4, TSEN2, TSEN54, TSFM, TSGA10, TSHB, TSHZ2, TSKU, TSKU-AS1, TSLIG1, TSLIG3B, TSNARE1, TSNAX, TSNAX-DISC1, TSNAX-DT, TSPAN1, TSPAN10, TSPAN13, TSPAN15, TSPAN31, TSPAN6, TSPAN8, TSPAN9,
TSPEAR, TSSK3, TTC1, TTC12, TTC16, TTC19, TTC21B, TTC23L, TTC23L-AS1, TTC28, TTC32, TTC33, TTC39A-AS1, TTC39B, TTC41P, TTC5, TTC7A, TTC7B, TTC8, TTF2, TTL, TTLL3, TTLL5, TTLL7, TTYH3,
TUBA1B, TUBB, TUBB8P8, TUBD1, TUFT1, TUT1, TUT7, TVP23CP3, TWF1, TWSG1, TXLNG, TXN2, TXNDC11, TXNDC12, TXNDC9, TXNIP, TXNL4A, TXNL4B, TXNRD1, TXNRD2, TYK2, TYW5, U2SURP, U4, U47924.1,
U6, UACA, UAP1, UBAP2, UBB, UBC, UBE2C, UBE2D3, UBE2D4, UBE2E1, UBE2E3, UBE2G1, UBE2G2, UBE2I, UBE2Q1, UBE2Q1-AS1, UBE2Q2, UBE2S, UBE2V1P4, UBE2Z, UBE3B, UBE4A, UBN1, UBOX5, UBP1,
UBQLN1, UBQLN1-AS1, UBQLN4, UBR1, UBR2, UBR3, UCHL5, UCP2, UFSP1, UFSP2, UGCG, UGGT1, UGT1A5, UHRF2, UIMC1, ULK3, UNC13C, UNC13D, UNG, UNKL, UPB1, UPF2, UPK2, UQCC6, UQCRB,
UQCRB-AS1, UQCRFS1-DT, URAHP, URB1, URGCP, USP14, USP15, USP25, USP3, USP3-AS1, USP30, USP32, USP35, USP37, USP42, USP43, USP44, USP8, UTP11, UTP3, UTRN, UXS1, VAMP2, VANGL1, VAPA,
VARS1, VARS2, VAV3, VAX2, VCF1, VCPKMT, VDR, VEGFA, VEGFB, VEPH1, VEZF1, VEZT, VGLL4, VHL, VILL, VIM, VIM-AS1, VIRMA, VMP1, VN1R57P, VNN3P, VOPP1, VPS13A-AS1, VPS13B, VPS13B-DT,
VPS13D, VPS26C, VPS29, VPS35L, VPS37B, VPS37D, VPS41, VPS45, VPS51, VPS53, VPS72, VPS9D1, VRK1, VRK3, VSIG10, VSIG2, VSIR, VSNL1, VTA1, VTCN1, VTN, VTRNA1-1, VTRNA1-2, VWA3A, VWA5A,
VWA7, VWA8-AS1, WAC, WASH6P, WASHC4, WBP1, WBP4, WDHD1, WDR11, WDR13, WDR19, WDR24, WDR25, WDR31, WDR36, WDR37, WDR43, WDR47, WDR49, WDR53, WDR59, WDR72, WDR73, WDR74, WDR83,
WDR83OS, WDR89, WDR90, WDSUB1, WEE1, WEE2-AS1, WEE2P1, WFDC21P, WFDC3, WNK3, WNT2B, WRNIP1, WSB2, WTAP, WWP1, WWTR1, XAB2, XBP1, XKR9, XNDC1N, XPC, XPNPEP1, XPO1, XRCC2, XRCC3,
XRCC6P2, XRN1, XRRA1, XXYLT1, YAP1, YBX2, YBX3, YEATS4, YES1, YIF1A, YIPF3, YIPF4, YIPF5, YJU2, YME1L1, YOD1, YPEL1, YPEL5, YTHDC1, YTHDC2, YTHDF3, YWHAG, YWHAZ, YY1, YY1AP1,
Y_RNA, Z93930.2, ZBBX, ZBED3, ZBED3-AS1, ZBED5, ZBTB10, ZBTB11, ZBTB2, ZBTB24-DT, ZBTB32, ZBTB35, ZBTB37, ZBTB45, ZBTB49, ZBTB6, ZBTB7B, ZC2HC1C, ZC3H10, ZC3H12A, ZCCHC14, ZCCHC4, ZCCHC7, ZCCHC8, ZCWPW2,
ZDHHC18, ZDHHC19, ZDHHC20, ZDHHC23, ZDHHC4, ZEB2P1, ZFAND1, ZFAND2A, ZFAND4, ZFAND5, ZFAND6, ZFAT, ZFC3H1, ZFP1, ZFP36L1, ZFP36L2, ZFP62, ZFP90, ZFR2, ZFX, ZFYVE1, ZFYVE16, ZFYVE27, ZG16B, ZGPAT,
ZHX1, ZHX1-C8orf76, ZHX3, ZIC1, ZIC4, ZIK1, ZKSCAN1, ZKSCAN2, ZKSCAN4, ZKSCAN8, ZMAT5, ZMIZ2, ZMPSTE24, ZMYND8, ZNF107, ZNF12, ZNF133, ZNF148, ZNF154, ZNF165, ZNF180, ZNF19, ZNF2, ZNF200, ZNF207,
ZNF214, ZNF217, ZNF232-AS1, ZNF24, ZNF250, ZNF266, ZNF268, ZNF274, ZNF276, ZNF281, ZNF284, ZNF302, ZNF318, ZNF329, ZNF331, ZNF337-AS1, ZNF34, ZNF345, ZNF354B, ZNF354C, ZNF37A, ZNF384, ZNF385A, ZNF394, ZNF397,
ZNF408, ZNF418, ZNF423, ZNF425, ZNF428, ZNF43, ZNF444, ZNF449, ZNF45, ZNF451, ZNF460, ZNF460-AS1, ZNF473, ZNF480, ZNF485, ZNF490, ZNF500, ZNF510, ZNF514, ZNF517, ZNF527, ZNF530, ZNF552, ZNF566, ZNF566-AS1,
ZNF581, ZNF584, ZNF587B, ZNF592, ZNF599, ZNF619, ZNF628, ZNF638, ZNF641, ZNF687, ZNF689, ZNF692, ZNF692-DT, ZNF696, ZNF704, ZNF706, ZNF710, ZNF721, ZNF736, ZNF74, ZNF740, ZNF747, ZNF747-DT, ZNF75A, ZNF75D,
ZNF76, ZNF764, ZNF768, ZNF778, ZNF782, ZNF783, ZNF785, ZNF786, ZNF790, ZNF823, ZNF839, ZNF843, ZNF849P, ZNHIT3, ZNRF1, ZNRF2, ZP3, ZRANB2, ZRANB2-DT, ZRANB3, ZSCAN16-AS1, ZSCAN25, ZSCAN26, ZSCAN31, ZSCAN5A,
ZSCAN5A-AS1, ZSCAN9, ZSWIM4, ZSWIM7, ZSWIM8, ZWILCH, ZYG11A, ZYX
